# embryonic/larval labial segment sensillum

Organism: Drosophila melanogaster
Source: FlyBase phenotype annotations (phenotypic class, or the anatomical structure affected)

Any larval sensillum (FBbt:00007240) that is part of some labial segment (FBbt:00000014).

Genes whose perturbation gives this phenotype (1):
- hb (hunchback): hb<12> PMID:11518507

Identifier: FBbt:00002718
Synonyms: larval labial segment sensillum
Parent terms: is a labial sensillum; is a embryonic/larval head sensillum; part of larval labial segment
